transferase activity, transferring phosphorus-containing groups
Dictyostelium discoideum, Gene Ontology annotations

Catalysis of the transfer of a phosphorus-containing group from one compound (donor) to another (acceptor).

Identifier: GO:0016772
Parent terms: is a transferase activity
Child terms with annotated genes: kinase activity (392); phosphotransferase activity, alcohol group as acceptor (361); phosphotransferase activity, carboxyl group as acceptor (3); phosphotransferase activity, nitrogenous group as acceptor (19); phosphotransferase activity, phosphate group as acceptor (22); diphosphotransferase activity (5); nucleotidyltransferase activity (191); phosphotransferase activity, for other substituted phosphate groups (15); phosphotransferase activity, paired acceptors (1)
Aspect: molecular function
Further genes annotated only to more specific terms: 584
Evidence codes: IEA electronic annotation; ISS sequence or structural similarity

Genes annotated directly (1):
- pigO (phosphatidylinositol glycan, class O): enables, IEA; ISS

Genes annotated directly: enables, IEA (29):
acrA DDB_G0269678 DDB_G0293504 dhkA dhkB dhkC dhkD dhkE dhkF dhkG dhkH dhkI-1 dhkJ dhkK dhkL dhkM dokA fpgt gpt1 gpt10 gpt2 gpt3 gpt4 gpt5 gpt6
gpt7 gpt8 gpt9 uap1
